Organism: Drosophila melanogaster
Source: Alliance of Genome Resources curated wild-type expression

Genes expressed here (3):
- amon (amontillado): (wandering third instar larval stage, in situ reporter) PMID:21138435
- l(2)Mai179: (larval stage, in situ reporter) PMID:11223816
- Ms (Myosuppressin): (wandering third instar larval stage, immunohistochemistry) PMID:21138435; (wandering third instar larval stage, in situ reporter) PMID:34085637; 1 more

Structure: larval Ms cell of pars intercerebralis
Neuron of the larval pars intercerebralis (PI) that expresses dromyosuppressin (DMS) (Park et al., 2008). There are two of these cells per hemisphere, and they are distinct from the PI neurons that express insulin like peptides, diuretic hormone 44 and SIFamide (Park et al., 2008; Huckesfeld et al., 2021). It fasciculates with the nervus corporis cardiaci and has peptide release sites in the corpus cardiacum and the aorta (Wegener et al., 2011; Huckesfeld et al., 2021).
Identifier: FBbt:00047216
Synonyms: corpus cardiacum innervating neuron CC/A-PI 2; larval corpus cardiacum and aorta innervating neurosecretory neuron of the pars intercerebralis 2; larval DMS cell of pars intercerebralis; larval m-NSC DMS; PI 13-14; SP3 neuron
Parent terms: is a larval neurosecretory cell of pars intercerebralis; is a larval efferent neuron; is a larval ring gland projection neuron; is a Ms neuron; part of larval central nervous system
